calcium-mediated signaling
Danio rerio, ZFIN single-gene phenotypes, by affected structure or process

Any intracellular signal transduction in which the signal is passed on within the cell via calcium ions.

Identifier: GO:0019722
Synonyms: calcium ion signaling; calcium signaling; calcium signalling; calcium-mediated signalling
Parent terms: is a intracellular signaling cassette
Child terms with annotated genes: regulation of cardiac muscle contraction by calcium ion signaling (5)
Aspect: biological process

Genes whose perturbation gives this phenotype (9):
- scn1lab (sodium channel, voltage-gated, type I like, alpha b): (increased occurrence) zf498Tg + MO2-scn1lab ZDB-PUB-191011-2
- tpcn2 (two pore segment channel 2): (decreased process quality) hkz100Tg + MO1-tpcn2 + MO4-tp53 ZDB-PUB-151219-5
- lpar3 (lysophosphatidic acid receptor 3): (disrupted) AB + MO2-lpar3 ZDB-PUB-121102-39
- kcnh6a (potassium voltage-gated channel subfamily H member 6a): (disrupted) kcnh6a<s213/s213>; s878Tg ZDB-PUB-080519-1; (disrupted) kcnh6a<s290/s290>; s878Tg ZDB-PUB-080519-1
- enpp2 (ectonucleotide pyrophosphatase/phosphodiesterase 2): (disrupted) AB + MO5-enpp2 ZDB-PUB-121102-39
- cox7a1 (cytochrome c oxidase subunit 7A1): (increased occurrence) cox7a1<brn6/brn6> ZDB-PUB-240505-3
- tnnt2a (troponin T type 2a (cardiac)): (disrupted) tnnt2a<b109/b109>; s878Tg ZDB-PUB-080519-1
- piezo1 (piezo type mechanosensitive ion channel component 1 (Er blood group)): (decreased process quality) piezo1<ion89d/ion89d>; ion20dTg; s896Tg ZDB-PUB-200823-8
- dchs1b (dachsous cadherin-related 1b): (cellular spatiotemporal quality) dchs1b<fh275/fh275>; stl351Tg ZDB-PUB-180509-28

Further genes annotated to more specific terms (4):
- bin1b (bridging integrator 1b)
- desma (desmin a)
- pkd2 (polycystic kidney disease 2)
- plekha7a (pleckstrin homology domain containing A7a)
